Progenitor cell, Duodenum
Homo sapiens, CellMarker 2.0

Cell Ontology: CL:0011026
Papers: Fully synthetic matrices for in vitro culture of primary human intestinal enteroids and endometrial organoids. Biomaterials 2020 (PMID 32502894)
Tissue: Duodenum
Condition: normal

Marker genes (2):
- ATOH1 (atonal bHLH transcription factor 1): experiment (PMID 32502894)
- MMP7 (matrix metallopeptidase 7): experiment (PMID 32502894)
